Organism: Homo sapiens
Source: Harmonizome dataset DisGeNET Gene-Disease Associations
Set type: disease
Association: gene-disease associations curated from genetic association studies
Measurement: genetic association by data aggregation from genome-wide association and other genetic association studies

Genes (7):
ERBB2, TP53, NRG1, FLI1, B2M, LIF, CD99

Set: Neuroepithelioma, Peripheral
Link: https://www.disgenet.org/browser/0/1/0/C3489398
